BTAF1 (Homo sapiens): relations recorded in MSigDB transcription factor motif sets

BTAF1 has its expression controlled by CREB1; E4F1; ELK1; ETS1; ETV7; GABPA; GABPB1; GABPB2; IRF1; IRF8; STAT1; STAT2.